Organism: Homo sapiens
Source: CellMarker 2.0
Tissue: Brain
Condition: normal

Marker genes (1):
- PTPRC (protein tyrosine phosphatase receptor type C): reported as CD45; experiment (PMID 34692159)

Cell type: Immune cell, Brain
Cell Ontology: CL:0000738
Papers: Surveying brain tumor heterogeneity by single-cell RNA-sequencing of multi-sector biopsies. National science review 2020 (PMID 34692159)
